Kinase: MAP3K14 (mitogen-activated protein kinase kinase kinase 14)
Species: Homo sapiens
Database: KEA3, mentha library
Content: binding partners from mentha

Interacting proteins (132):
HSPA6, YBX3, RPS23, RPS5, RPS20, EXOSC10, EGFR, TIMM50, YBX1, DDX3X, TUBA3D, BAG2, NPM1, RPL4, RUVBL1, RSL1D1, STUB1, HSP90AA1, DDX5, RPL9P8, HSP90AB1, RPL10, FAU, RPL18, HNRNPM,
ARRB2, RPL8, EDAR, IKBKB, RIPK1, HSPA5, TUBB, RPL35, NFKBIA, TRAF6, BIRC2, GLUD1, BRCA1, ELP1, RPL27A, TSR1, ILF2, RPL22, GRWD1, MAP3K7, HSPA9, NFKB2, CASP8, IKBKG, RPL6,
EPRS1, RPL10A, CFLAR, H1-4, PELI3, RPLP0P6, IL1R1, RPL27, RUVBL2, RPS4X, CASP10, RPL14, TRAF2, DDX21, ZFP91, MAP3K14, SSB, IARS1, RPL7, CHUK, HSPA1L, TRAF5, NUCLEOLIN, RPL10L, RPS16,
DHX9, MYBBP1A, SFPQ, RPS18, NAV1, SLC9A1, RPL5, RAP1B, ATP5F1A, RPL11, CALM3, RPS6, HNRNPU, RPL24, DNAJA1, RPS17, RPS15A, RPS24, RPS3A, HSPA1A, RPS8, FBL, RPL13, RRP12, C1QBP,
CAD, RPL30, ACTG1, TUBB4A, EEF1A1, RPS10, TUBB2B, RPS13, RPS11, UBC, ALPL, RPL32, MAP3K8, RPLP2, CDC37, RPL7A, TRAF3, TRAF1, PABPC1, RPL3, HSPA8, CASP3, RPS3, STAU1, RPL23,
RARS1, GAPDH, RPS9, TANK, BYSL, HNRNPA1, RPS12
